Gene set: Eugenol
Species: Homo sapiens
Database: Harmonizome dataset CTD Gene-Chemical Interactions
Link: http://ctdbase.org/detail.go?type=chem&acc=D005054
Set type: chemical
Association: gene-chemical associations by manual literature curation
Measurement: association by literature curation

Genes (76):
AHR APAF1 AR BAX BCL2 CASP3 CASP9 CAT CCL2 CCL4 CD86 CDK6 CDKN1A CDKN1B CYCS CYP1A1 CYP1A2 CYP1B1 CYP2C9 CYP2D6 CYP2E1 DRD1 E2F1 E2F2 E2F3
EGFR ESR1 ESR2 GSTA1 GSTA2 GSTA3 GSTM1 GSTM2 GSTP1 HRAS IBSP IFNG IKBKB IL10 IL12A IL12B IL1B IL2 IL6 KCNA5 MMP2 MMP9 MPO MYC NFE2L2
NFKB1 NFKBIA NOS2 NQO1 P2RX3 PARP1 PCNA PPARG PTGS2 RB1 RECK RELA SOD1 SOD2 TIMP2 TNF TP53 TRPA1 TRPV3 UGT1A1 UGT1A10 UGT1A7 UGT1A8 UGT1A9 UGT2B15
UGT2B17
